serabelisib
Homo sapiens, Probes & Drugs

Targets (5):
- MTOR (mechanistic target of rapamycin kinase): inhibitor; biochemical pActivity 5.0
- PIK3CA (phosphatidylinositol-4,5-bisphosphate 3-kinase catalytic subunit alpha): inhibitor; biochemical pActivity 7.0; drug target
- PIK3CB (phosphatidylinositol-4,5-bisphosphate 3-kinase catalytic subunit beta): inhibitor; biochemical pActivity 5.0
- PIK3CD (phosphatidylinositol-4,5-bisphosphate 3-kinase catalytic subunit delta): inhibitor; biochemical pActivity 5.0
- PIK3CG (phosphatidylinositol-4,5-bisphosphate 3-kinase catalytic subunit gamma): inhibitor; biochemical pActivity 5.0
